Organism: Mus musculus
Source: Mouse Genome Informatics, Mammalian Phenotype annotations of single-gene genotypes

Genes whose perturbation gives this phenotype (1):
- Fgfrl1 (fibroblast growth factor receptor-like 1): Fgfrl1<tm1.1Ptew>/Fgfrl1<tm1.1Ptew> PMID:19383940

Further genes annotated to more specific terms (17):
- Ntf3 (neurotrophin 3)
- Cybb (cytochrome b-245, beta polypeptide)
- Tgfb2 (transforming growth factor, beta 2)
- Galnt1 (polypeptide N-acetylgalactosaminyltransferase 1)
- Efnb2 (ephrin B2)
- Tnf (tumor necrosis factor)
- Arsb (arylsulfatase B)
- Hey2 (hairy/enhancer-of-split related with YRPW motif 2)
- Flna (filamin, alpha)
- Hbegf (heparin-binding EGF-like growth factor)
- Cxcr4 (C-X-C motif chemokine receptor 4)
- Foxm1 (forkhead box M1)
- Adam19 (ADAM metallopeptidase domain 19)
- Efna1 (ephrin A1)
- Dock1 (dedicator of cytokinesis 1)
- Dchs1 (dachsous cadherin related 1)
- Adam17 (a disintegrin and metallopeptidase domain 17)

Phenotype: thick atrioventricular valve
an increase in the ratio of an atrioventricular valve wall thickness to the atrioventricular septum thickness
Identifier: MP:0031574
Synonyms: thick atrioventricular valves; thick AV valve; thickened atrioventricular valve
Parent terms: is a abnormal atrioventricular valve morphology
Child terms with annotated genes: thick mitral valve (15); thick tricuspid valve (5)
